# MP:0001312 abnormal cornea morphology

Organism: Mus musculus
Source: Enrichr library MGI Mammalian Phenotype 2017
Set type: genes associated with a phenotype

Genes (71):
Adam17, Agap1, Ahcyl1, Arsb, Aspa, Asxl1, Barx2, Bmal1, Bmp4, Cdc14b, Chst5, Col4a1, Col5a2, Cryab, Cryba2, Cstb, Dhx40, Dkk2, Dsg1a, Dstn, Eda, Edaradd, Egr1, Elk4, Fgf10,
Fign, Foxc1, Foxe3, Frem1, Galns, Gas1, Gje1, Golga1, Grb7, Itgb4, Kat14, Lgr4, Limk2, Lmx1b, Lum, Mab21l1, Mcph1, Msx2, Myo10, Nab2, Ncs1, Nfil3, Nfkb1, Npc1, Nsun2,
Ogn, Pax6, Pclaf, Pex3, Pitx3, Plg, Pltp, Ppp1r13l, Prdm4, Prmt3, Pygo2, Rdh10, Serpinc1, Sh3pxd2b, Spns2, Stat1, Tfap2a, Thbs1, Tmem63b, Trrap, Zeb1
